# negative regulation of calcium ion import

Organism: Canis lupus familiaris
Source: Gene Ontology annotations
Aspect: biological process
Evidence codes: IEA electronic annotation

Any process that decreases the rate, frequency, or extent of the directed movement of calcium ions into a cell or organelle.

Genes annotated directly (1):
- SLC30A1 (solute carrier family 30 member 1): involved in, IEA

Identifier: GO:0090281
Parent terms: is a negative regulation of calcium ion transport; is a regulation of calcium ion import
Regulates: negatively regulates calcium ion import
